Organism: Homo sapiens
Source: Enrichr library Rummagene transcription factors
Set type: gene sets mined from supplementary tables of open-access papers
Resource: https://rummagene.com/

Genes (282):
ABCB7 ACOT9 ACSL4 AIFM1 AKAP14 AKAP17A AKAP17BP ALG13 AP1S2 APOO APOOL ARHGEF9 ARMCX1 ARMCX2 ARMCX3 ARMCX5 ARMCX5-GPRASP2 ARMCX6 ATG4A ATP11C ATP6AP1 ATP6AP2 ATP7A ATRX BCAP31
BCOR BEX1 BEX2 BEX4 BIRC8 BRCC3 BRWD3 C1GALT1C1 CA5B CASK CCDC22 CD99 CD99L2 CDK16 CDKL5 CETN2 CHM CHST7 CLCN4 CNKSR2 COX7B CSTF2 CUL4B DACH2 DCX
DDX3X DIAPH2 DKC1 DMD DUSP9 DYNLT3 EBP EFNB1 EIF1AX EIF1AY EIF2S3 EIF2S3B ELK1 EMD FAM199X FAM3A FAM50A FGD1 FGF13 FHL1 FLNA FMR1 FTSJ1 FUNDC1 FUNDC2
G6PD GABRA3 GDI1 GEMIN8 GLA GLRA2 GPC4 GPKOW GPM6B GPR173 GPR82 GPRASP2 GRIA3 GRIPAP1 GSPT2 GTPBP6 HCCS HCFC1 HDAC6 HDAC8 HDX HMGB3 HMGN5 HNRNPH2 HPRT1
HSD17B10 HTATSF1 HUWE1 IDH3G IDS IGBP1 IGBP1C IKBKG KDM5C KLHL13 L1CAM LAGE3 LAMP2 LAS1L LDOC1 LRCH2 MAGED1 MAGED2 MAGEE1 MAGEH1 MAGIX MAP7D2 MBTPS2 MCF2 MCTS1
MECP2 MID1 MID1IP1 MMGT1 MORF4L2 MOSPD1 MOSPD2 MPP1 MSL3 NAA10 NAP1L2 NAP1L3 NDP NDUFA1 NDUFB11 NHSL2 NKAP NKRF NLGN3 NONO NSDHL NUDT10 NUDT11 OCRL OFD1
OGT OPHN1 PAK3 PBDC1 PCDH19 PCSK1N PDHA1 PDZD11 PDZD4 PGK1 PGRMC1 PHF6 PIGA PIM2 PIN4 PJA1 PLCXD1 PLP2 PLXNA3 PNCK PNMA3 PORCN PPEF1 PPP1R3F PQBP1
PRAF2 PRDX4 PRKX PRKY PRPS1 PRPS2 PSMD10 PUDP RAB33A RAB39B RAB9A RAB9B RAP2C RBBP7 RBM10 RBM3 RBM41 RBMX RBMX2 RENBP RLIM RNF113A RPL36A RPL39 RPS4X
RPS6KA3 RPS6KA6 RRAGB SAT1 SH3BGRL SH3KBP1 SLC16A2 SLC25A14 SLC25A5 SLC35A2 SLC9A6 SLC9A7 SLITRK4 SMARCA1 SMC1A SMS SNX12 SSR4 STAG2 SYAP1 SYN1 SYP SYTL4 TAB3 TAF1
TAF1L TAF9B TBC1D25 TCEAL1 TCEAL3 TCEAL5 TCEAL7 TCEAL8 TCEANC TFE3 THOC2 TIMM17B TIMM8A TMEM185A TMLHE TMSB15A TMSB4X TRAPPC2 TRMT2B TRO TSC22D3 TSPAN6 TSPAN7 TSPYL2 TSR2
TXLNG UBA1 UBE2A UBL4A UBQLN2 UPF3B UPRT USP11 USP51 USP9X UXT VAMP7 VBP1 VMA21 WDR13 WDR44 WDR45 WNK3 XIAP YIPF6 ZBTB33 ZC4H2 ZCCHC12 ZCCHC18 ZDHHC9
ZFX ZMAT1 ZMYM3 ZNF182 ZNF711 ZRSR2 ZRSR2P1

Gene list: PMC9795333-mmc4.xlsx-HUES66 Ex CTIP2 C3-X-linked Genes BCL11B
Study: PMC9795333
